regulation of GTPase activity
Homo sapiens, Gene Ontology annotations

Any process that modulates the rate of GTP hydrolysis by a GTPase.

Identifier: GO:0043087
Parent terms: is a regulation of hydrolase activity
Child terms with annotated genes: negative regulation of GTPase activity (15); positive regulation of GTPase activity (79); negative regulation of guanyl-nucleotide exchange factor activity (3)
Aspect: biological process
Evidence codes: IDA direct assay; IMP mutant phenotype; ISS sequence or structural similarity; NAS non-traceable author statement

Genes annotated directly (12):
- GPR137B (G protein-coupled receptor 137B): involved in, IMP PMID:31036939
- RALBP1 (ralA binding protein 1): involved in, IDA PMID:7673236
- ARHGEF5 (Rho guanine nucleotide exchange factor 5): acts upstream of or within, IDA PMID:21525037
- RAP1GAP (RAP1 GTPase activating protein): involved in, IDA PMID:18309292
- SOD1 (superoxide dismutase 1): involved in, IDA PMID:18219391
- FGD1 (FYVE, RhoGEF and PH domain containing 1): involved in, IDA PMID:8969170
- ADAP1 (ArfGAP with dual PH domains 1): involved in, IMP PMID:10333475
- PROM2 (prominin 2): involved in, IDA PMID:23583380
- RAPGEF6 (Rap guanine nucleotide exchange factor 6): involved in, NAS PMID:11524421
- ITGB1BP1 (integrin subunit beta 1 binding protein 1): involved in, IDA PMID:11807099
- TBC1D10B (TBC1 domain family member 10B): involved in, IDA PMID:19077034
- RABGAP1 (RAB GTPase activating protein 1): involved in, IDA PMID:17562788

Genes annotated directly: involved in, ISS (14):
- ARHGAP44 (Rho GTPase activating protein 44)
- DAB2IP (DAB2 interacting protein)
- EPHA4 (EPH receptor A4)
- FGD2 (FYVE, RhoGEF and PH domain containing 2)
- FGD3 (FYVE, RhoGEF and PH domain containing 3)
- FGD4 (FYVE, RhoGEF and PH domain containing 4)
- FGD5 (FYVE, RhoGEF and PH domain containing 5)
- FGD6 (FYVE, RhoGEF and PH domain containing 6)
- NGEF (neuronal guanine nucleotide exchange factor)
- NTRK2 (neurotrophic receptor tyrosine kinase 2)
- PLXNB2 (plexin B2)
- POPDC1 (popeye domain cAMP effector 1)
- SIPA1L1 (signal induced proliferation associated 1 like 1)
- TBC1D15 (TBC1 domain family member 15)

Further genes annotated to more specific terms (90):
- RAB11FIP2 (RAB11 family interacting protein 2)
- ARAP1 (ArfGAP with RhoGAP domain, ankyrin repeat and PH domain 1)
- RGS10 (regulator of G protein signaling 10)
- USP6NL (USP6 N-terminal like)
- RACK1 (receptor for activated C kinase 1)
- RAPGEF1 (Rap guanine nucleotide exchange factor 1)
- TMED2 (transmembrane p24 trafficking protein 2)
- RGS7 (regulator of G protein signaling 7)
- NF1 (neurofibromin 1)
- EZH2 (enhancer of zeste 2 polycomb repressive complex 2 subunit)
- USP17L2 (ubiquitin specific peptidase 17 like family member 2)
- RCC2 (regulator of chromosome condensation 2)
- ABR (ABR activator of RhoGEF and GTPase)
- BCAR3 (BCAR3 adaptor protein, NSP family member)
- RAPGEF2 (Rap guanine nucleotide exchange factor 2)
- SNX9 (sorting nexin 9)
- NTRK1 (neurotrophic receptor tyrosine kinase 1)
- SYDE1 (synapse defective Rho GTPase activating protein 1)
- RALGAPB (Ral GTPase activating protein non-catalytic subunit beta)
- CCDC125 (coiled-coil domain containing 125)
- DOCK9 (dedicator of cytokinesis 9)
- FICD (FIC domain protein adenylyltransferase)
- RGS8 (regulator of G protein signaling 8)
- BCR (BCR activator of RhoGEF and GTPase)
- ECT2 (epithelial cell transforming 2)
- ITGA6 (integrin subunit alpha 6)
- CORO1C (coronin 1C)
- RGS6 (regulator of G protein signaling 6)
- ITGB1 (integrin subunit beta 1)
- RASGRP1 (RAS guanyl releasing protein 1)
- RAP1A (RAP1A, member of RAS oncogene family)
- PRTN3 (proteinase 3)
- ARFGEF1 (ARF guanine nucleotide exchange factor 1)
- TBC1D2 (TBC1 domain family member 2)
- MMUT (methylmalonyl-CoA mutase)
- NDEL1 (nudE neurodevelopment protein 1 like 1)
- SYDE2 (synapse defective Rho GTPase homolog 2)
- SEMA4D (semaphorin 4D)
- RIPOR2 (RHO family interacting cell polarization regulator 2)
- RASA4 (RAS p21 protein activator 4)
- PLXNB3 (plexin B3)
- SH3BP4 (SH3 domain binding protein 4)
- RANGAP1 (Ran GTPase activating protein 1)
- DOCK11 (dedicator of cytokinesis 11)
- SH3BP1 (SH3 domain binding protein 1)
- ARL2 (ARF like GTPase 2)
- RALGAPA1 (Ral GTPase activating protein catalytic subunit alpha 1)
- SNX13 (sorting nexin 13)
- RRP1B (ribosomal RNA processing 1B)
- SCRIB (scribble planar cell polarity protein)
- SGSM3 (small G protein signaling modulator 3)
- ALS2 (alsin Rho guanine nucleotide exchange factor ALS2)
- TBC1D7 (TBC1 domain family member 7)
- RGS1 (regulator of G protein signaling 1)
- BARGIN
- RASGRP2 (RAS guanyl releasing protein 2)
- SNX18 (sorting nexin 18)
- RHOG (ras homolog family member G)
- LRCH1 (leucine rich repeats and calponin homology domain containing 1)
- RGP1 (RGP1 partner of RAB6A GEF complex)
- NET1 (neuroepithelial cell transforming 1)
- GPSM1 (G protein signaling modulator 1)
- ZC3H15 (zinc finger CCCH-type containing 15)
- RIPOR1 (RHO family interacting cell polarization regulator 1)
- RALGAPA2 (Ral GTPase activating protein catalytic subunit alpha 2)
- EVI5 (ecotropic viral integration site 5)
- RIC1 (RIC1 partner of RAB6A GEF complex)
- EVI5L (ecotropic viral integration site 5 like)
- S100A10 (S100 calcium binding protein A10)
- RAPGEF3 (Rap guanine nucleotide exchange factor 3)
- LRRK2 (leucine rich repeat kinase 2)
- SRGAP2 (SLIT-ROBO Rho GTPase activating protein 2)
- TSC1 (TSC complex subunit 1)
- MTSS2 (MTSS I-BAR domain containing 2)
- ARHGAP42 (Rho GTPase activating protein 42)
- ADCYAP1 (adenylate cyclase activating polypeptide 1)
- RGS16 (regulator of G protein signaling 16)
- ODAM (odontogenic, ameloblast associated)
- THY1 (Thy-1 cell surface antigen)
- KLRK1 (killer cell lectin like receptor K1)
- TBC1D30 (TBC1 domain family member 30)
- TBC1D20 (TBC1 domain family member 20)
- PLXNB1 (plexin B1)
- APC2 (APC regulator of Wnt signaling pathway 2)
- RTN4R (reticulon 4 receptor)
- ARHGAP11A (Rho GTPase activating protein 11A)
- ASAP3 (ArfGAP with SH3 domain, ankyrin repeat and PH domain 3)
- DOCK8 (dedicator of cytokinesis 8)
- DOCK10 (dedicator of cytokinesis 10)
- ARHGEF16 (Rho guanine nucleotide exchange factor 16)
